microRNA set: protein catabolic process
Species: Mus musculus
Database: miEAA, miRPathDB GO Biological process mature

microRNAs (4):
- mmu-miR-1960
- mmu-miR-291a-5p
- mmu-miR-291b-5p
- mmu-miR-682
